Rhodospirillum rubrum ATCC 11170: curated Gene Ontology annotations
Source: UniProt-GOA
Evidence codes: EXP inferred from experiment; IDA direct assay; IMP mutant phenotype; IPI physical interaction; ISS sequence or structural similarity

encapsulin nanocompartment (cellular component, GO:0140737)
- enc (Type 1 encapsulin shell protein): located in, IDA PMID:27529188
- fer (Encapsulated ferritin-like protein): located in, IDA PMID:27529188

(2E)-enoyl-CoA hydratase activity (molecular function, GO:0080023)
- phaJ ((R)-specific enoyl-CoA hydratase): enables, EXP PMID:10709984

3-demethoxyubiquinol 3-hydroxylase activity (molecular function, GO:0008682)
- coq7 (3-demethoxyubiquinol 3-hydroxylase): enables, EXP PMID:30686758

4 iron, 4 sulfur cluster binding (molecular function, GO:0051539)
- cas4 (CRISPR-associated exonuclease Cas4): enables, ISS

NAD binding (molecular function, GO:0051287)
- pntAA (NAD(P) transhydrogenase subunit alpha part 1): enables, IDA PMID:15323555

NAD(P)+ transhydrogenase (Si-specific) activity (molecular function, GO:0003957)
- pntAA: enables, IDA PMID:7556167

NAD+ binding (molecular function, GO:0070403)
- pntAA: enables, IDA PMID:10997900; enables, IDA PMID:11250201; enables, IDA PMID:15670609

NADH binding (molecular function, GO:0070404)
- pntAA: enables, IDA PMID:12379117; enables, IDA PMID:12564924; enables, IDA PMID:16533815

S-methyl-5-thioadenosine phosphorylase activity (molecular function, GO:0017061)
- mtnP (S-methyl-5'-thioadenosine phosphorylase): enables, EXP PMID:23042035; enables, EXP PMID:31950558

S-methyl-5-thioribose-1-phosphate isomerase activity (molecular function, GO:0046523)
- mtnA (Methylthioribose-1-phosphate isomerase): enables, EXP PMID:23042035; enables, EXP PMID:31950558

electron transfer activity (molecular function, GO:0009055)
- cycA (Cytochrome c2): enables, IDA PMID:3023293

enzyme regulator activity (molecular function, GO:0030234)
- glnB (Nitrogen regulatory protein P-II): enables, IDA PMID:17419734

ferroxidase activity (molecular function, GO:0004322)
- fer: enables, IDA PMID:27529188; enables, EXP PMID:30837306; enables, EXP PMID:32878987

glutathione-disulfide reductase (NADPH) activity (molecular function, GO:0004362)
- Rru_A0682 (Glutathione reductase): enables, IDA PMID:1524433

glycerol kinase activity (molecular function, GO:0004370)
- glpK (Glycerol kinase): enables, ISS

homoserine dehydrogenase activity (molecular function, GO:0004412)
- Rru_A2410 (Homoserine dehydrogenase): enables, IDA PMID:414912

hydro-lyase activity (molecular function, GO:0016836)
- phaJ: enables, IDA PMID:10709984

manganese ion binding (molecular function, GO:0030145)
- cas4: enables, ISS

oxidoreductase activity, acting on paired donors, with incorporation or reduction of molecular oxygen (molecular function, GO:0016705)
- Rru_A3536 (5,6-dimethylbenzimidazole synthase): enables, IDA PMID:17301238

peroxiredoxin activity (molecular function, GO:0051920)
- glnE (Bifunctional glutamine synthetase adenylyltransferase/adenylyl-removing enzyme): enables, IDA PMID:17951375

protein binding (molecular function, GO:0005515)
- pntAA: enables, IPI with UniProtKB:P0AB67 PMID:11250201; enables, IPI with UniProtKB:P0AB67 PMID:12564924; enables, IPI with UniProtKB:Q2RSB4 PMID:11250201
- pntB (NAD(P) transhydrogenase subunit beta): enables, IPI with UniProtKB:Q2RSB2 PMID:12791694; enables, IPI with UniProtKB:Q2RSB2 PMID:15323555; enables, IPI with UniProtKB:Q2RSB2 PMID:15670609
- pntAB (NAD(P) transhydrogenase subunit alpha part 2): enables, IPI with UniProtKB:Q2RSB2 PMID:12564924

protein dimerization activity (molecular function, GO:0046983)
- pntAA: enables, IDA PMID:11250201

proton-translocating NAD(P)+ transhydrogenase activity (molecular function, GO:0008750)
- pntAA: enables, IDA PMID:8075801; enables, IDA PMID:12564924; enables, IDA PMID:12791694
- pntB: enables, EXP PMID:12791694

single-stranded DNA 5'-3' DNA exonuclease activity (molecular function, GO:0045145)
- cas4: enables, ISS

transaldolase activity (molecular function, GO:0004801)
- tal (Transaldolase): enables, ISS

DNA catabolic process (biological process, GO:0006308)
- cas4: involved in, ISS

L-glutamine biosynthetic process (biological process, GO:1901704)
- glnE: involved in, IMP PMID:19761831

NADPH regeneration (biological process, GO:0006740)
- pntAA: involved in, IDA PMID:12564924; involved in, IDA PMID:12791694; involved in, IDA PMID:16533815

cellular response to carbon monoxide (biological process, GO:0071245)
- cowN (N(2)-fixation sustaining protein CowN): involved in, IDA PMID:21115659

cobalamin biosynthetic process (biological process, GO:0009236)
- Rru_A3536: involved in, IDA PMID:17301238

electron transport chain (biological process, GO:0022900)
- cycA: involved in, IDA PMID:2820990

glycerol metabolic process (biological process, GO:0006071)
- glpK: involved in, ISS

nitrogen catabolite regulation of transcription (biological process, GO:0090293)
- glnD (Bifunctional uridylyltransferase/uridylyl-removing enzyme): involved in, IMP PMID:15687189

nitrogen fixation (biological process, GO:0009399)
- cowN: involved in, IMP PMID:21115659

photosynthetic electron transport chain (biological process, GO:0009767)
- cycA: involved in, IDA PMID:19053264

poly(3-hydroxyalkanoate) biosynthetic process (biological process, GO:0042621)
- phaJ: involved in, IDA PMID:10709984

positive regulation of DNA-templated transcription (biological process, GO:0045893)
- rcoM (CO-responsive transcriptional regulator RcoM): involved in, IMP PMID:21115659
- glnD: involved in, IMP PMID:15687189

protein homotetramerization (biological process, GO:0051289)
- phaJ: involved in, IDA PMID:10709984

protein uridylylation (biological process, GO:0018177)
- glnD: involved in, IMP PMID:15687189

regulation of nitrogen utilization (biological process, GO:0006808)
- glnB: involved in, IMP PMID:10648524
- rcoM: involved in, IMP PMID:21115659
